# labyrinthine layer blood vessel development

Organism: Macaca mulatta
Source: Gene Ontology annotations
Aspect: biological process
Evidence codes: IEA electronic annotation

The process whose specific outcome is the progression of a blood vessel of the labyrinthine layer of the placenta over time, from its formation to the mature structure. The embryonic vessels grow through the layer to come in close contact with the maternal blood supply.

Genes annotated directly: involved in, IEA (4):
HES1 TMED2 HEY2 RBPJ

Identifier: GO:0060716
Parent terms: is a embryonic organ development; is a placenta blood vessel development; part of labyrinthine layer development
